# starch and sucrose metabolism

Organism: Homo sapiens
Source: Harmonizome dataset KEGG Pathways
Set type: pathway
Association: protein-pathway associations from curated pathways
Measurement: association by literature curation

Genes (83):
- AGL (amylo-alpha-1,6-glucosidase and 4-alpha-glucanotransferase)
- AMY1A (amylase alpha 1A)
- AMY1B (amylase alpha 1B)
- AMY1C (amylase alpha 1C)
- AMY2A (amylase alpha 2A)
- AMY2B (amylase alpha 2B)
- ASCC3 (activating signal cointegrator 1 complex subunit 3)
- ATP13A2 (ATPase cation transporting 13A2)
- DDX18 (DEAD-box helicase 18)
- DDX19A (DEAD-box helicase 19A)
- DDX23 (DEAD-box helicase 23)
- DDX4 (DEAD-box helicase 4)
- DDX41 (DEAD-box helicase 41)
- DDX47 (DEAD-box helicase 47)
- DDX50 (DExD-box helicase 50)
- DDX51 (DEAD-box helicase 51)
- DDX52 (DExD-box helicase 52)
- DDX54 (DEAD-box helicase 54)
- DDX55 (DEAD-box helicase 55)
- DDX56 (DEAD-box helicase 56)
- DHX58 (DExH-box helicase 58)
- ENPP1 (ectonucleotide pyrophosphatase/phosphodiesterase 1)
- ENPP3 (ectonucleotide pyrophosphatase/phosphodiesterase 3)
- ENTPD7 (ectonucleoside triphosphate diphosphohydrolase 7)
- EP400 (E1A binding protein p400)
- ERCC2 (ERCC excision repair 2, TFIIH core complex helicase subunit)
- ERCC3 (ERCC excision repair 3, TFIIH core complex helicase subunit)
- G6PC1 (glucose-6-phosphatase catalytic subunit 1)
- G6PC2 (glucose-6-phosphatase catalytic subunit 2)
- GAA (alpha glucosidase)
- GANC (glucosidase alpha, neutral C)
- GBA1 (glucosylceramidase beta 1)
- GBA3 (glucosylceramidase beta 3 (gene/pseudogene))
- GBE1 (1,4-alpha-glucan branching enzyme 1)
- GCK (glucokinase)
- GPI (glucose-6-phosphate isomerase)
- GUSB (glucuronidase beta)
- GYS1 (glycogen synthase 1)
- GYS2 (glycogen synthase 2)
- HK1 (hexokinase 1)
- HK2 (hexokinase 2)
- HK3 (hexokinase 3)
- IFIH1 (interferon induced with helicase C domain 1)
- LYZL1 (lysozyme like 1)
- MGAM (maltase-glucoamylase)
- MOV10L1 (Mov10 like RNA helicase 1)
- MTREX (Mtr4 exosome RNA helicase)
- NUDT5 (nudix hydrolase 5)
- NUDT8 (nudix hydrolase 8)
- PGM1 (phosphoglucomutase 1)
- PGM3 (phosphoglucomutase 3)
- PYGB (glycogen phosphorylase B)
- PYGL (glycogen phosphorylase L)
- PYGM (glycogen phosphorylase, muscle associated)
- RAD54B (RAD54 homolog B)
- RAD54L (RAD54 like)
- RUVBL2 (RuvB like AAA ATPase 2)
- SETX (senataxin)
- SI (sucrase-isomaltase)
- SMARCA2 (SWI/SNF related BAF chromatin remodeling complex subunit ATPase 2)
- SMARCA5 (SNF2 related chromatin remodeling ATPase 5)
- TREH (trehalase)
- UGDH (UDP-glucose 6-dehydrogenase)
- UGP2 (UDP-glucose pyrophosphorylase 2)
- UGT1A1 (UDP glucuronosyltransferase family 1 member A1)
- UGT1A10 (UDP glucuronosyltransferase family 1 member A10)
- UGT1A3 (UDP glucuronosyltransferase family 1 member A3)
- UGT1A4 (UDP glucuronosyltransferase family 1 member A4)
- UGT1A5 (UDP glucuronosyltransferase family 1 member A5)
- UGT1A6 (UDP glucuronosyltransferase family 1 member A6)
- UGT1A7 (UDP glucuronosyltransferase family 1 member A7)
- UGT1A8 (UDP glucuronosyltransferase family 1 member A8)
- UGT1A9 (UDP glucuronosyltransferase family 1 member A9)
- UGT2A1 (UDP glucuronosyltransferase family 2 member A1 complex locus)
- UGT2A3 (UDP glucuronosyltransferase family 2 member A3)
- UGT2B10 (UDP glucuronosyltransferase family 2 member B10)
- UGT2B11 (UDP glucuronosyltransferase family 2 member B11)
- UGT2B15 (UDP glucuronosyltransferase family 2 member B15)
- UGT2B17 (UDP glucuronosyltransferase family 2 member B17)
- UGT2B28 (UDP glucuronosyltransferase family 2 member B28)
- UGT2B4 (UDP glucuronosyltransferase family 2 member B4)
- UGT2B7 (UDP glucuronosyltransferase family 2 member B7)
- UXS1 (UDP-glucuronate decarboxylase 1)

Link: http://www.genome.jp/kegg/pathway/hsa/hsa00500.html
